# inviable swollen elongated mononucleate vegetative cell with mislocalized septum near new end

Organism: Schizosaccharomyces pombe
Source: PomBase single-locus phenotype annotations

A cell phenotype in which a cell contains a single septum, has one nucleus, is swollen, is elongated, and is inviable. In a swollen cell, both length and diameter may be greater than normal, although the cell is only considered elongated if the length:diameter ratio is also greater than normal. The septum is in an abnormal location, and the nucleus is located in one compartment of the septated cell. The cell compartment containing the nucleus is swollen (i.e. has a larger diameter than the other compartment).

Genes whose perturbation gives this phenotype (1):
- tbf1 (DNA-binding factor Trf1): tbf1delta (deletion, microscopy) PMID:19074598

Identifier: FYPO:0001994
Synonyms: inviable elongated mononucleate vegetative cell with mislocalized septum near new end and increased cell volume; inviable enlarged elongated mononucleate vegetative cell with mislocalized septum near new end; inviable swollen elongated mononucleate monoseptate vegetative cell with mislocalized septum near new end; inviable swollen elongated mononucleate vegetative cell with mislocalised septum near new end; inviable swollen elongated mononucleate vegetative cell with mislocalized septum near new end and mislocalized nucleus; inviable swollen elongated mononucleate vegetative cell with misplaced septum near new end
Parent terms: is a inviable elongated mononucleate vegetative cell with mislocalized septum; is a inviable swollen mononucleate monoseptate vegetative cell; is a inviable swollen elongated septated vegetative cell
